GO term: methylation
Species: Candida albicans SC5314
Database: Gene Ontology annotations
Description: The process in which a methyl group is covalently attached to a molecule.
Identifier: GO:0032259
Parent terms: is a metabolic process
Child terms with annotated genes: macromolecule methylation (36)
Aspect: biological process
Evidence codes: IEA electronic annotation; ISS sequence or structural similarity

Genes annotated directly (1):
- CAALFM_CR06100CA (uncharacterized protein): acts upstream of or within, ISS PMID:37701516

Genes annotated directly: acts upstream of or within, IEA (8):
CAALFM_C101150CA, CAALFM_C303310CA, CAALFM_C305140CA, CAALFM_C307400WA, CAALFM_C602250WA, CAALFM_CR08170CA, CAALFM_CR10260WA, SPB1

Further genes annotated to more specific terms (31):
- ABP140 (Abp140p)
- BUD23 (18S rRNA (guanine1575-N7)-methyltransferase)
- CAALFM_C104530CA (tRNA (uracil) methyltransferase)
- CAALFM_C200820WA (uncharacterized protein)
- CAALFM_C204820WA (uncharacterized protein)
- CAALFM_C206480WA (tRNA (guanine(9)-N(1))-methyltransferase)
- CAALFM_C207360WA (RNA methyltransferase)
- CAALFM_C210820CA (tRNA methylation protein)
- CAALFM_C305860CA (25S rRNA (uracil2634-N3)-methyltransferase)
- CAALFM_C403730CA (tRNA (guanine) methyltransferase)
- CAALFM_C403830WA (tRNA (guanosine(18)-2'-O)-methyltransferase)
- CAALFM_C404810CA (tRNA (guanine46-N7)-methyltransferase)
- CAALFM_C601130WA (uncharacterized protein)
- CAALFM_C604530CA (uncharacterized protein)
- CAALFM_C700490CA (N-terminal protein methyltransferase)
- CAALFM_C702340CA (uncharacterized protein)
- CAALFM_CR00670CA (tRNA:m4X modification enzyme)
- CAALFM_CR02030CA (rRNA (cytosine-C5-)-methyltransferase)
- CAALFM_CR03160WA (tRNA methyltransferase)
- CAALFM_CR04150WA (S-adenosylmethionine-dependent methyltransferase)
- CAALFM_CR04170WA (rRNA (cytosine-C5-)-methyltransferase)
- CAALFM_CR04300WA (tRNA (cytosine-5-)-methyltransferase)
- CAALFM_CR08940WA (tRNA 1-methyladenosine methyltransferase subunit)
- CAALFM_CR09310WA (protein-lysine N-methyltransferase)
- DIM1 (putative dimethyladenosine transferase)
- NEP1 (18S rRNA pseudouridine methyltransferase)
- NOP1 (rRNA methyltransferase)
- SNR52 (ncRNA)
- TRM1 (tRNA (guanine26-N2)-dimethyltransferase)
- TRM12 (Trm12p)
- TRM9 (tRNA (carboxymethyluridine(34)-5-O)-methyltransferase)
